# protein/peptide distribution: abnormal (part 5 of 8)

Organism: Saccharomyces cerevisiae S288C
Source: Saccharomyces Genome Database phenotype annotations

The location(s) where the specified protein is found within the cell.

Genes whose perturbation gives this phenotype, continued:
- NOP7: conditional, systematic mutation set, elevated temperature (37°C), class I mutant; partial phenotype with some displaying asymmetric localization of Ace2p in telophase PMID:32878900
- NOT3: null, homozygous diploid, systematic mutation set PMID:19064668
- NPA3: reduction of function, classical genetics, increased fraction of Rtr1p is trapped in the nucleus, rather then equally distributed between the n PMID:27965115; reduction of function, classical genetics, mutant accumulates Rpo21p in the cytoplasm in contrast to nuclear localization in the wt control; in PMID:20855544
- NPL3: null, classical genetics PMID:16361226
- NPL4: conditional, classical genetics, loss of nucleoplasmic localization and increase in perinuclear envelope association; similar results PMID:11598205; conditional, classical genetics, cycloheximide chase, export of misfolded CPY from ER to cytoplasm is inhibited PMID:11740563; conditional, classical genetics, elevated temperature (37°C), association with ER membranes is reduced PMID:11733065; 3 more
- NPR1: null, classical genetics PMID:16361226
- NPR2: null, classical genetics, nitrogen starvation, Gat1p fails to translocate to the nucleus under nitrogen starvation conditions PMID:19521502; null, classical genetics, nitrogen starvation, increased localization of Tor1p to the vacuolar membrane in both nutrient rich and nitrogen starvati PMID:25046117; null, classical genetics, nitrogen starvation, Tor1p becomes dispersed in cytoplasmic foci after 20 hrs of nitrogen starvation, rather than remain  PMID:25073740; 1 more
- NPR3: null, classical genetics, nitrogen starvation, Gat1p fails to translocate to the nucleus under nitrogen starvation conditions PMID:19521502; null, classical genetics, nitrogen starvation, Tor1p becomes dispersed in cytoplasmic foci after 20 hrs of nitrogen starvation, rather than remain  PMID:25073740
- NRD1: conditional, classical genetics, elevated temperature (34°C), reduction in Spc42p incorporation into SPBs PMID:12486115
- NSL1: conditional, systematic mutation set, elevated temperature (37°C), class I mutant; partial phenotype with some displaying asymmetric localization of Ace2p in telophase PMID:32878900
- NSR1: null, classical genetics, localized exclusively to the nucleolus PMID:19466602
- NUD1: conditional, classical genetics, elevated temperature (37°C), Mob1p is not detectable at the bud neck or SPB, but remains cytoplasmic PMID:11564880; conditional, classical genetics, elevated temperature (37°C), 80% of cells have a reduction in Spc72p localization to the SPB with increased cytoplasmic staining; PMID:11101520; conditional, classical genetics, elevated temperature (37°C), Bfa1p resides in a dot-like structure near the cell cortex, colocalizing with Tem1p, but does not lo PMID:11101520; 11 more
- NUF2: conditional, systematic mutation set, elevated temperature (37°C), class I mutant; partial phenotype with some displaying asymmetric localization of Ace2p in telophase PMID:32878900
- NUM1: null, classical genetics, fermentable and non-fermentable carbons sources, decrease in the number of Dnm1p complexes at mitochondrial tips PMID:20505073; null, classical genetics, Mdm36p has a diffuse cytosolic distribution in the null mutant in contrast to wt where Mdm36p forms  PMID:23341591; null, classical genetics, significant reduction in the number of Dnm1p puncta that are persistently localized at the cell cort PMID:23341591
- NUP133: null, classical genetics, coclusters with nuclear pore complexes at the nuclear periphery PMID:19127978; null, classical genetics, nuclear envelope associated Pom33p redistributes to nuclear pore complexes PMID:20498018
- NUP159: conditional, classical genetics, Dbp5p localization at nuclear periphery was largely lost PMID:15574330
- NUP170: null, classical genetics, localizes exclusively to the cytoplasm PMID:19466602
- NUP2 (nucleoporin NUP2): null, classical genetics, localizes exclusively to the cytoplasm PMID:19466602
- NUP60: null, classical genetics, asymmetric localization of Ash1p to the bud tip is decreased PMID:21036941; unspecified, classical genetics, increase in the nuclear localization of TREX-2 subunit Sac3p, in both mother and daughter cells, imm PMID:35735140; null, classical genetics, Mlp1p is no longer attached to the nuclear pore complex, and is often found to be focally accumulate PMID:36857168; 4 more
- NVJ1: null, classical genetics, shift in localization of Vps13p from vacuole-mitochondrion membrane contact sites to nucleus-vacuole PMID:26370498; null, classical genetics, glucose-starvation, prevents enrichment of Snd3p at nucleus-vacuole junctions PMID:33472077
- OAF3 (Oaf3p): null, systematic mutation set, type I and II mutants display a dot-like intracellular localization, exaggerated vacuolar labeling,  PMID:16330752
- OCH1 (initiation-specific alpha-1,6-mannosyltransferase): null, systematic mutation set, vacuolar staining is absent but delivery to the plasma membrane is normal or enhanced PMID:16330752; null, homozygous diploid, systematic mutation set PMID:19064668
- OKP1: conditional, classical genetics, elevated temperature (37°C) | alpha-factor block release, reduction in the relocalization of Stu1p from the kinetochore to the spindle midzone in anaphase PMID:19952112
- OM14: null, systematic mutation set, type II mutants exhibit exaggerated vacuolar and reduced plasma membrane labeling PMID:16330752
- OPI3: null, homozygous diploid, systematic mutation set PMID:19064668; null, classical genetics, mutant localizes Arn1p to the plasma membrane in the absence of ferrichrome PMID:20923770; null, classical genetics, nitrogen starvation, decreased starvation-induced translocation of Atg8p into the vacuole, with large perivacuolar struct PMID:36300838
- OPI9: null, classical genetics, accumulates in the Golgi/endosome in addition to the plasma membrane PMID:16330752; null, systematic mutation set, type I and II mutants display a dot-like intracellular localization, exaggerated vacuolar labeling,  PMID:16330752
- OPT2: null, systematic mutation set, vacuolar staining is absent but delivery to the plasma membrane is normal or enhanced PMID:16330752
- ORC1: conditional, classical genetics, semi-permissive temperature (33°C), accumulation of Ddc2p in foci indicative of DNA damage PMID:16716188
- OSW1: null, classical genetics, sporulation, increased percentage of cells containing Spr1-GFP in ascal cytoplasm PMID:19779569
- OXR1: null, classical genetics, mislocalization of Stv1p from the Golgi complex to the vacuole membrane PMID:38589611; null, classical genetics, mislocalization of an N-terminal fragment of Stv1p involved in Golgi/Endosome localization to the va PMID:38589611; overexpression, classical genetics, lower levels of Vma5p in the vacuolar membrane; supporting the role of Oxr1p in promoting V-ATPase d PMID:38589611
- PAC10: null, classical genetics, accumulates in the Golgi/endosome in addition to the plasma membrane PMID:16330752; null, systematic mutation set, type I mutants display a dot-like intracellular localization in addition to plasma membrane labeling PMID:16330752
- PAN1: conditional, classical genetics, elevated temperature (37°C), clathrin light chain accumulates at the cell cortex in mothers and daughters PMID:15992543; conditional, systematic mutation set, elevated temperature (37°C), class I mutant; partial phenotype with some displaying asymmetric localization of Ace2p in telophase PMID:32878900
- PAN2: null, systematic mutation set, type II mutants exhibit exaggerated vacuolar and reduced plasma membrane labeling PMID:16330752
- PAT1: null, classical genetics, Lsm1p fails to localize to P-bodies under osmotic stress/starvation conditions or in the presence of PMID:22842922
- PBR1: conditional, classical genetics, elevated temperature (37°C), mislocalization of Fks1p, normally detected at the plasma membrane of the bud, to the ER-associated  PMID:42441850
- PBS2: null, classical genetics, blue light (450-490nm), moderate reduction in blue-light induced nuclear localization of Msn2 PMID:33198745
- PDR1 (drug-responsive transcription factor PDR1): null, systematic mutation set, type I and II mutants display a dot-like intracellular localization, exaggerated vacuolar labeling,  PMID:16330752
- PDS1: conditional, classical genetics, elevated temperature (37°C), Esp1p fails to accumulate in the nucleus PMID:12050115; overexpression, classical genetics, alpha factor (5μM), Esp1 accumulates in the nucleus of G1 phase cells, while it does not accumulate in wt controls PMID:12050115; null, classical genetics PMID:19001291; 1 more
- PEA2: null, classical genetics, modest reduction in the localization of Kar9p to a single dot at the bud tip (74% vs 85% in wt) in m PMID:10085294; null, classical genetics, alpha-factor, Kar9p localizes to a broad region at the shmoo tip (55%), rather than being concentrated as a single PMID:10085294; null, homozygous diploid, very little staining at sites of polarized growth, as seen in wt diploids PMID:8909546; 7 more
- PEP1: null, classical genetics, reduction in the localization of Atg42p to the vacuole PMID:29514932; null, classical genetics, reduction in the localization of Prc1p to the vacuole PMID:29514932
- PEP12: null, systematic mutation set, vacuolar staining is absent but delivery to the plasma membrane is normal or enhanced PMID:16330752; null, homozygous diploid, systematic mutation set PMID:19064668; null, homozygous diploid, systematic mutation set, CPY is secreted rather than retained in the cell, and this phenotype is suppressed by supplementatio PMID:22384317
- PEP3: null, homozygous diploid, more diffuse at the bud tip; often forms double rings at the bud neck PMID:11452010; null, classical genetics, Ras2p fails to localize to the plasma membrane PMID:16581797
- PEP4: null, classical genetics, Misfolded GFP-Gas1*GPI accumulates in vacuolar membrane in pep4-Δ cells; PEP4 deletion causes select PMID:34314677
- PEP5: null, systematic mutation set, vacuolar staining is absent but delivery to the plasma membrane is normal or enhanced PMID:16330752; null, classical genetics, Ras2p fails to localize to the plasma membrane PMID:16581797
- PEP7 (phosphatidylinositol-3-phosphate binding protein): null, systematic mutation set, vacuolar staining is absent but delivery to the plasma membrane is normal or enhanced PMID:16330752; null, homozygous diploid, systematic mutation set PMID:19064668; null, homozygous diploid, systematic mutation set, CPY is secreted rather than retained in the cell, and this phenotype is suppressed by supplementatio PMID:22384317
- PEP8: null, systematic mutation set, vacuolar staining is absent but delivery to the plasma membrane is normal or enhanced PMID:16330752; null, systematic mutation set, altered distribution of Pma1p, a long-lived asymmetrically retained protein (LARP) that preferential PMID:35216480; null, classical genetics, mislocalization of retromere cargo protein Kex2p from the Golgi to the vacuole PMID:38589611; 1 more
- PER1: null, homozygous diploid, systematic mutation set PMID:19064668
- PET100 (Pet100p): null, systematic mutation set, type I mutants display a dot-like intracellular localization in addition to plasma membrane labeling PMID:16330752
- PET9: reduction of function, classical genetics, vacuolar localization of Vma5p, a cytosolically oriented peripheral membrane subunit of V-ATPase, is PMID:42045445
- PEX13: null, classical genetics, localization of Pex14p to the peroxisomal membrane is lost in the null mutant PMID:37028652; reduction of function, classical genetics, cellular fractionation shows increased levels of Pot1p in the organellar fraction relative to contro PMID:40739340
- PEX15: null, systematic mutation set, Reporter is partially cytosolic and partially peroxisomal PMID:19118449
- PEX19: null, classical genetics, punctate localization PMID:19948495
- PEX21: null, systematic mutation set, reduction in the targeting and integration of an Oxa1-Ura3 fusion protein into the mitochondria inne PMID:30213914
- PEX25: null, systematic mutation set, Reporter is partially cytosolic and partially peroxisomal PMID:19118449; null, classical genetics, localization to a low number of peroxisomes or mislocalized to the mitochondrial tubular network PMID:36825558; null, classical genetics, partial mislocalization of the peroxisomal matrix marker HcRed-PTS1 PMID:36825558
- PEX27: overexpression, classical genetics, partial mislocalization of the peroxisomal matrix marker HcRed-PTS1 PMID:36825558
- PEX3: null, classical genetics, localizes to cytosol PMID:19948495; null, classical genetics, Mdh2p localizes exclusively to the cytosol of the null mutant as mature peroxisomes are absent in th PMID:33177075; reduction of function, classical genetics, Inp2 is dispersed in both mother cells and buds of the Δloop mutant in contrast to wt where it is de PMID:42054201; 1 more
- PEX31: null, classical genetics, high glucose, accumulation of Pex29p, Pex30p, Nsg1p, Hmg2p and Nvj2p at the nucleus-vacuole junction (NVJ) in cell PMID:41132095; null, classical genetics, high glucose, glucose-independent accumulation of Hmg2p, and Hmg2p stabilizer Nsg1p at the nucleus-vacuole junctio PMID:41132095; null, classical genetics, high glucose, reduction in the localization of the Mig1p transcriptional repressor in high glucose in contrast to  PMID:41132095
- PEX39: null, classical genetics, cellular fractionation shows relocalization of Pot1p from the organelle pellet to the cytosol, and t PMID:40739340; overexpression, classical genetics, cellular fractionation shows increased levels of Pex7p in the organelle pellet than in wt cells, sug PMID:40739340
- PEX5: null, classical genetics, Mdh2p no longer localizes to the peroxisomes in the absence of the PTS1 targeting machinery PMID:33177075
- PEX7 (Pex7p): null, classical genetics, decreased localization of Mds3p to peroxisomes based on its dependence on peroxisomal targeting sequ PMID:33177075; null, classical genetics, redistribution of Pot1p from the peroxisome to the cytosol in the null mutant using fluorescence mic PMID:40739340
- PFA3: null, classical genetics, incorrectly localizes Vac8p to cytosol PMID:16301533
- PFK2: null, systematic mutation set, type I and II mutants display a dot-like intracellular localization, exaggerated vacuolar labeling,  PMID:16330752; null, classical genetics, glucose free media, Rav2-GFP has a cytosolic localization without glucose PMID:31941791
- PFY1: null, classical genetics, Kex2p is partially mislocalized in the null mutant, displaying a diffuse cytoplasmic staining rather PMID:9720869; conditional, classical genetics, permissive temperature, significant mislocalization of the Kap95p, a nuclear envelope associated karyopherin; similar result PMID:38048555
- PGD1: null, systematic mutation set, type II mutants exhibit exaggerated vacuolar and reduced plasma membrane labeling PMID:16330752; null, classical genetics, no obvious foci; diffused fluorescence in the entire nucleus PMID:19001125
- PHO23: null, classical genetics, no obvious foci; diffused fluorescence in the entire nucleus PMID:19001125
- PHO5: null, classical genetics, blue light (450-490nm), early but otherwise normal blue-light induced nuclear localization of Msn2 PMID:33198745
- PHO80: null, classical genetics, Pho4p is nuclear even in high phosphate, due to constitutive PHO pathway activation PMID:27587415
- PHO81: null, classical genetics, low phosphate, Pho4p is cytosolic and does not shift to the nucleus in limiting phosphate, due to constitutive PHO  PMID:27587415
- PHO85: null, classical genetics, some Ace2p localizes to daughter cell nuclei in G1 phase, rather than being sequestered in the cytop PMID:20573982; null, classical genetics, abnormal localization of active Ras2 in the null mutant, as assayed with the probe, 2X RBD-GFP PMID:38002301
- PIK1: overexpression, classical genetics, majority mislocalizes to the vacuole via the cell periphery due to excessive forward trafficking PMID:11566100; conditional, classical genetics, elevated temperature (37°C), decreased localization to actin cortical patches at the bud tip PMID:12606027; conditional, classical genetics, elevated temperature (37°C), decreased localization to membranes containing the late Golgi marker Vps10p PMID:12606027; 6 more
- PIL1: null, classical genetics, localization to the cell periphery is reduced with some diffuse cytoplasmic staining PMID:16496001; null, classical genetics, localization to the cell periphery is reduced with some diffuse plasma membrane staining PMID:16496001; null, homozygous diploid, systematic mutation set PMID:19064668; 1 more
- PML39: null, classical genetics, marked reduction (up to one third) in the localization of Mlp1p to the nuclear envelope; some Mlp1p  PMID:36857168
- PMS1: null, classical genetics, reduction in Abf1p occupancy at the silent mating-type loci, HMR-E and HML-E PMID:32469861; null, classical genetics, reduction in Rap1p occupancy at the silent mating-type loci, HMR-E and HML-E PMID:32469861; null, classical genetics, reduction in Sir1p occupancy at the silent mating-type loci, HMR-E and HML-E PMID:32469861; 2 more
- PMT4 (dolichyl-phosphate-mannose-protein mannosyltransferase): null, classical genetics PMID:10366591
- POB3: conditional, classical genetics, elevated temperature (37°C), class II mutant; loss of asymmetric localization of Ace2p in telophase daughter cell nuclei; percent PMID:32878900; conditional, classical genetics, elevated temperature (37°C), class II mutant; loss of asymmetric localization of Ace2p in nuclei of telophase daughter celsls; in PMID:32878900; conditional, systematic mutation set, elevated temperature (37°C), class II mutant; complete loss of asymmetric localization of Ace2p in telophase daughter cell nuclei PMID:32878900
- POS5: null, systematic mutation set, type II mutants exhibit exaggerated vacuolar and reduced plasma membrane labeling PMID:16330752
- PPH21: null, systematic mutation set, type II mutants exhibit exaggerated vacuolar and reduced plasma membrane labeling PMID:16330752; null, classical genetics, localization of Hos2p to nuclear foci in response to MMS treatment is increased relative to wild typ PMID:22842922
- PPH22: null, classical genetics, delayed departure of Est1p from telomeres PMID:25387524; null, classical genetics, delayed departure of Est2p from telomeres PMID:25387524
- PPT1: null, classical genetics, nuclear accumulation of Hsp82p in 30% of null cells compared to <5% of wt cells where it is evenly d PMID:32920053; null, classical genetics, nuclear accumulation of Hsp82p in 30% of null cells compared to <5% of wt cells where Hsp82p is even PMID:32920053
- PRE2: conditional, systematic mutation set, elevated temperature (37°C), class I mutant; partial phenotype with some displaying asymmetric localization of Ace2p in telophase PMID:32878900
- PRP18 (mRNA splicing protein PRP18): null, systematic mutation set, vacuolar staining is absent but delivery to the plasma membrane is normal or enhanced PMID:16330752
- PRP19: conditional, systematic mutation set, elevated temperature (37°C), class I mutant; partial phenotype with some displaying asymmetric localization of Ace2p in telophase PMID:32878900
- PRP2: conditional, systematic mutation set, elevated temperature (37°C), class I mutant; partial phenotype with some displaying asymmetric localization of Ace2p in telophase PMID:32878900
- PSF1: conditional, systematic mutation set, elevated temperature (37°C), class I mutant; partial phenotype with some displaying asymmetric localization of Ace2p in telophase PMID:32878900
- PSH1: null, classical genetics, stabilized Cse4p is mislocalized to euchromatin rather than being restricted to centromeric kinetoch PMID:26960795
- PSP2: null, classical genetics, Increased percentage of Snc1-GFP in budded cells. PMID:35901970; overexpression, classical genetics, Considerable reduction in Snc1-GFP internalization PMID:35901970
- PTC1: null, classical genetics, mislocalization of Mmr1p to punctate structures throughout both mother cells and buds; decreased ass PMID:22119524; null, classical genetics, elevated temperature (38°C), endochitinase Cts1p does not localize to the septum of multibudded cells in the null mutant during h PMID:37042757
- PTK2: null, classical genetics PMID:12206772
- PTP2: overexpression, classical genetics, increased sequestration of Hog1p in the nucleus relative to wt PMID:10817757; overexpression, classical genetics, catalytic activity is not required for increased nuclear sequestration of Hog1p due to PTP2 overexpr PMID:10817757
- PTP3: overexpression, classical genetics, increased sequestration of Hog1p in the cytoplasm relative to wt PMID:10817757; overexpression, classical genetics, catalytic activity is not required for increased cytoplasmic sequestration of Hog1p due to PTP3 over PMID:10817757
- QRI7: null, systematic mutation set, type I mutants display a dot-like intracellular localization in addition to plasma membrane labeling PMID:16330752
- RAD27 (multifunctional nuclease RAD27): null, classical genetics, no obvious foci; diffused fluorescence in the entire nucleus PMID:19001125
- RAD9: null, classical genetics, increased formation of intranuclear quality control (INQ) foci containing Rpd3p in the absence of re PMID:38615096
- RAM1: null, classical genetics, Ras1p and Ras2p no longer localized to the plasma membrane; similar results seen for GFP-Ras1p local PMID:20162532
- RAS2: overexpression, classical genetics, logarithmic, during logarithmic growth overexpression of the S225 non-phosphorylatable, constitutively active all PMID:38002301; overexpression, classical genetics, stationary, overexpression of the S225 non-phosphorylatable, constitutively active allele of RAS2 results in sus PMID:38002301; overexpression, classical genetics, logarithmic, during logarithmic growth overexpression of the S225 phosphomimetic, constitutively active allele of PMID:38002301; 1 more
- RAT1 (ssRNA exonuclease RAT1): conditional, classical genetics, elevated temperature (34°C), increased recruitment of Ctk1p to active chromatin, and exclusion from chromatin around the poly(A)  PMID:24501251; conditional, classical genetics, elevated temperature (37°C), decrease in the nuclear:cytoplasmic ratio of Rpb1p, suggestive of a positive regulatory role in RNAP PMID:34180355
- RAV1: conditional, classical genetics, glucose | permissive (30°C), Occurs at permissive temperature; cytosolic localization of Rav2-GFP PMID:31941791; null, classical genetics, glucose, Rav2-GFP has a cytosolic localization PMID:31941791; null, classical genetics, blue light (450-490nm), moderate reduction in blue-light induced nuclear localization of Msn2 PMID:33198745; 2 more
- RAV2: null, classical genetics, glucose, Rav1-GFP has a cytosolic localization PMID:31941791
- RAX1: null, classical genetics, Nba1p fails to localize to cytokinesis remnants (CRMs) PMID:25416945; null, classical genetics, Nis1p fails to localize to cytokinesis remnants (CRMs) PMID:25416945; null, classical genetics, very few large budded cells localize Rga1p to old division sites PMID:29074565
- RAX2: null, classical genetics, Nba1p fails to localize to cytokinesis remnants (CRMs) PMID:25416945; null, classical genetics, Nis1p fails to localize to cytokinesis remnants (CRMs) PMID:25416945; unspecified, classical genetics, impaired localization of Nba1p to cytokinesis remnants PMID:25416945; 3 more
- RBA50: conditional, classical genetics, semi-permissive temperature (34°C), significant defect in the distribution of Rpo21p; accumulates in the cytoplasm in contrast to wt whe PMID:29661922
- RCE1: null, classical genetics, Ras1p and Ras2p no longer localized to the plasma membrane; similar results seen for GFP-Ras1p local PMID:20162532
- RCF1: null, systematic mutation set, Pdr16-Cherry no longer targeted to lipid droplets (LD) PMID:29187527
- RCF2: null, systematic mutation set, type I and II mutants display a dot-like intracellular localization, exaggerated vacuolar labeling,  PMID:16330752
- RCY1: null, systematic mutation set, Pdr16-Cherry no longer targeted to lipid droplets (LD) PMID:29187527
- RDH54: null, classical genetics, defective nuclear accumulation PMID:23169651
- REC102: null, homozygous diploid, decreased localization to chromatin during meiosis PMID:15044957
- REC104: null, homozygous diploid, decreased localization to chromatin during meiosis PMID:15044957
- REC8: null, homozygous diploid, Zip1p aggregated in a polycomplex PMID:10412984
- RED1: overexpression, homozygous diploid, reduction of Zip1p on meiotic chromosomes, that may result from aberrant assembly of the synaptonema PMID:31866047
- REF2: null, classical genetics, nocodazole block release, recruitment of Bni1p to the division site at the bud neck is impaired PMID:26771880; null, classical genetics, nocodazole block release, release of Bnr1p from the division site at the bud neck is impaired PMID:26771880
- REG1: null, classical genetics PMID:16361226
- REI1: null, systematic mutation set, vacuolar staining is absent but delivery to the plasma membrane is normal or enhanced PMID:16330752
- RER1: reduction of function, classical genetics PMID:8367481; null, classical genetics PMID:12972550
- RER2: reduction of function, classical genetics PMID:8367481
- RET1: reduction of function, classical genetics, in addition to mutant Ret1p, RNA PolIII subunits Rpo31p, Rpc53p, and Rpc11p are also mislocalized to PMID:16536744
- RET2: conditional, classical genetics, elevated temperature (37°C), late Golgi marker Sec7p is evenly distributed in both bud and mother cells, in contrast to wt cells  PMID:18595704
- RGP1 (Rgp1p): null, classical genetics PMID:21562219; null, classical genetics, relative to wt where Dnf2p localizes to the cell surface, concentrating at the small bud cortex and  PMID:22177957
- RIC1: null, systematic mutation set, vacuolar staining is absent but delivery to the plasma membrane is normal or enhanced PMID:16330752; null, classical genetics PMID:21562219; null, classical genetics, relative to wt where Dnf2p localizes to the cell surface, concentrating at the small bud cortex and  PMID:22177957; 1 more
- RIE1: null, classical genetics, increased levels of Cln3p in the nucleus relative to wt PMID:33480968; null, classical genetics, glucose-starvation | heat shock (42deg C), ratio of Cdc28 to Pub1 in stress granules decreased to ~40% that of wt during stress PMID:33480968; overexpression, classical genetics, decreased levels of Cln3p in the nucleus relative to wt PMID:33480968
- RIM21: null, systematic mutation set, type I mutants display a dot-like intracellular localization in addition to plasma membrane labeling PMID:16330752; null, classical genetics PMID:18628907; null, classical genetics, loss of plasma membrane localization; localizes to intracellular punctate structures PMID:23019326; 1 more
- RIM8: null, systematic mutation set, type I mutants display a dot-like intracellular localization in addition to plasma membrane labeling PMID:16330752
- RIM9: null, classical genetics, loss of plasma membrane localization; located mainly in vacuolar membranes PMID:23019326; null, classical genetics, not detected in many cells; when visible it localizes to intracellular organelles rather than the pl PMID:23019326
- RIO1: overexpression, classical genetics, observed for other late 40S biogenesis factors Nob1p, Tsr1p, Dim1p, Enp1 PMID:24948609; repressible, classical genetics, alpha-factor block release, Ndc80p levels at kinetochores is decreased; kinetochore dis- and reassembly are asynchronous, indica PMID:37263996; repressible, classical genetics, alpha-factor block release, levels of Cse4p and Mif2p at kinetochores are enhanced while levels of Cnn1p and Ndc80 are decreased PMID:37263996
- RLP24: null, classical genetics, Gal induced expression of Rlp24-(1-146) caused Arx1-GFP to be mislocalized to the cytoplasm PMID:31909713; null, classical genetics, Gal induced expression of Rlp24-(1-146) caused Mrt4-GFP to be mislocalized to the cytoplasm PMID:31909713; null, classical genetics, Gal induced expression of Rlp24-(1-146) caused Tif6-GFP to be mislocalized to the cytoplasm PMID:31909713
- RNA1: conditional, classical genetics, elevated temperature (37°C), mislocalized to the cell periphery rather than the nuclear envelope, implicating the Ran-dependent n PMID:21785410; conditional, classical genetics, elevated temperature (37°C), class III mutant; strong symmetric localization of Ace2p in anaphase-telophase mother and daughter c PMID:32878900; conditional, systematic mutation set, elevated temperature (37°C), class III mutant; symmetric localization of Ace2p restricted to late mitotic mother and daughter cel PMID:32878900
- RNA14 (cleavage polyadenylation factor subunit RNA14): conditional, classical genetics, elevated temperature (37°C) PMID:18234838
- RNA15: conditional, classical genetics, elevated temperature (37°C) PMID:18234838
- RNT1: null, classical genetics, increased localization to the cytoplasm rather than the bud neck PMID:22576366
- RNY1: null, classical genetics, phosphate rich, increased nuclear translocation of Pho4p relative to wt at the onset of growth in phosphate rich med PMID:42786977
- ROM1: null, classical genetics PMID:17544521
- ROM2: null, systematic mutation set, type II mutants exhibit exaggerated vacuolar and reduced plasma membrane labeling PMID:16330752

Child terms with annotated genes: protein/peptide distribution: abnormal (dimethyl diselenide) (1); protein/peptide distribution: abnormal (sirolimus) (14); protein/peptide distribution: abnormal (methyl methanesulfonate) (9); protein/peptide distribution: abnormal (1-NM-PP1) (2); protein/peptide distribution: abnormal (latrunculin A) (2); protein/peptide distribution: abnormal (disodium 4,7-diphenyl-1,10-phenanthroline 4',4''-disulfonate) (1); protein/peptide distribution: abnormal (sodium chloride) (6); protein/peptide distribution: abnormal (glucose) (2); protein/peptide distribution: abnormal (Calcofluor White) (2); protein/peptide distribution: abnormal (hydroxyurea) (2); protein/peptide distribution: abnormal (nocodazole) (2); protein/peptide distribution: abnormal (ethanol) (4); protein/peptide distribution: abnormal (L-cysteine) (1); protein/peptide distribution: abnormal (hydrogen peroxide) (1); protein/peptide distribution: abnormal (lysine) (1); protein/peptide distribution: abnormal (leptomycin B) (1); protein/peptide distribution: abnormal (benomyl) (1); protein/peptide distribution: abnormal (phleomycin D1) (2); protein/peptide distribution: abnormal (L-methionine) (1); protein/peptide distribution: abnormal (phleomycin) (1); protein/peptide distribution: abnormal (acetic acid) (1); protein/peptide distribution: abnormal (1-NA-PP1) (1); protein/peptide distribution: abnormal (galactose) (1); protein/peptide distribution: abnormal (CK-666) (1)
